# mesonephros development

Organism: Gallus gallus
Source: Gene Ontology annotations
Aspect: biological process
Evidence codes: IEA electronic annotation; ISS sequence or structural similarity

The process whose specific outcome is the progression of the mesonephros over time, from its formation to the mature structure. In mammals, the mesonephros is the second of the three embryonic kidneys to be established and exists only transiently. In lower vertebrates such as fish and amphibia, the mesonephros will form the mature kidney.

Genes annotated directly (1):
- GATA3 (GATA binding protein 3): involved in, ISS

Genes annotated directly: involved in, IEA (6):
- BMP7 (bone morphogenetic protein 7)
- OSR1 (odd-skipped related transciption factor 1)
- BMP4 (bone morphogenetic protein 4)
- FGF10 (fibroblast growth factor 10)
- FGF8 (fibroblast growth factor 8)
- LHX1 (LIM homeobox 1)

Further genes annotated to more specific terms (26):
ARG2 BMP2 CER1 EPCAM FGF1 FOXJ1 GDNF GPC3 GREM1 HES1 HS3ST3A1 KIF26B LMX1B NOG PAX2 PKD1 SFRP1 SIM1 SLIT2 SMAD5 SMAD6 SOX9 TCF21 TMEM59L WNT11
WT1

Identifier: GO:0001823
Synonyms: Wolffian body development
Parent terms: is a kidney development
Child terms with annotated genes: mesonephric epithelium development (31)
